MP:0008875 abnormal xenobiotic pharmacokinetics
Mus musculus, Enrichr library MGI Mammalian Phenotype 2017

Set type: genes associated with a phenotype

Genes (23):
- Abcb1b (ATP-binding cassette, sub-family B member 1B)
- Abcc2 (ATP-binding cassette, sub-family C member 2)
- Abcc3 (ATP-binding cassette, sub-family C member 3)
- Ahr (aryl-hydrocarbon receptor)
- Aldh1b1 (aldehyde dehydrogenase 1 family, member B1)
- Por (cytochrome p450 oxidoreductase)
- Atp1a3 (ATPase, Na+/K+ transporting, alpha 3 polypeptide)
- Comt (catechol-O-methyltransferase)
- Cyp1a1 (cytochrome P450, family 1, subfamily a, polypeptide 1)
- Cyp1a2 (cytochrome P450, family 1, subfamily a, polypeptide 2)
- CYP2A13
- Cyp2e1 (cytochrome P450, family 2, subfamily e, polypeptide 1)
- Gabrg2 (gamma-aminobutyric acid type A receptor, subunit gamma 2)
- Gstm5 (glutathione S-transferase, mu 5)
- Gstt1 (glutathione S-transferase, theta 1)
- Lrrtm1 (leucine rich repeat transmembrane neuronal 1)
- Nat1 (N-acetyl transferase 1)
- Nceh1 (neutral cholesterol ester hydrolase 1)
- Nr1i3 (nuclear receptor subfamily 1, group I, member 3)
- Scgb1a1 (secretoglobin, family 1A, member 1)
- Slc22a1 (solute carrier family 22 (organic cation transporter), member 1)
- Slc47a1 (solute carrier family 47, member 1)
- SLCO1B1
